Organism: Homo sapiens
Source: DSigDB
Evidence: kinase inhibitor profiling, Roche panel

Targets (6):
- FLT4 (fms related receptor tyrosine kinase 4): Ki 1.0 nM
- KDR (kinase insert domain receptor): Ki 0.316228 nM
- CSF1R (colony stimulating factor 1 receptor): Ki 1.58489 nM
- FLT3 (fms related receptor tyrosine kinase 3): Ki 1.0 nM
- KIT (KIT proto-oncogene, receptor tyrosine kinase): Ki 0.794328 nM
- FLT1 (fms related receptor tyrosine kinase 1): Ki 0.199526 nM

Compound: CHEMBL403402
